UBR1 (Saccharomyces cerevisiae): relations recorded in curated interaction databases

UBR1 interacts with ADA2 (IntAct) [PMID 21734642]; CCR4 (IntAct/BioGRID) [PMID 11805837, 29158339]; CCT7 (IntAct) [PMID 19536198]; CDH1 (BioGRID) [PMID 22189709]; NAB2 (BioGRID) [PMID 19840948]; PEX7 (IntAct/BioGRID) [PMID 11805837]; RPN2 (IntAct/BioGRID) [PMID 10688918]; SSA1 (IntAct/BioGRID) [PMID 19536198, 23217712, 23341891].